Organism: Homo sapiens
Source: Harmonizome dataset HuGE Navigator Gene-Phenotype Associations
Set type: phenotype
Association: gene-phenotype associations by automated GWAS curation
Measurement: genetic association by text-mining

Genes (11):
FABP2, GJB2, GSTM1, GSTT1, LRP2, MT-TL1, MYO7A, NAT2, SLC6A4, UCP1, UCP2

Set: Hearing Disorders
